Gene list: GOBP_POSITIVE_REGULATION_OF_ERK1_AND_ERK2_CASCADE
Species: Homo sapiens
Database: MSigDB 2026.2.Hs, GO biological process
Description: positive regulation of ERK1 and ERK2 cascade
Exact source: GO:0070374

Members (189):
FGB, MIF, FBXW7, NOD2, FLT4, F2R, FGF21, CASR, PDGFC, MT3, MIR21, C5AR1, GPER1, GAS6, MIR126, HTR2C, DUSP15, NTRK1, IL1B, RAMP3, CCN2, TMEM219, NPNT, AGER, MAP2K7,
IGF1, CXCL17, PDE8A, BMP2, PDGFD, MIR24-1, ERBB4, NELFE, ADRA1A, PTPRC, FERMT2, BMPER, IL13RA2, KDR, CFLAR, ABCA7, RAP1A, FGFR4, DSTYK, GNAI2, MTURN, SLC30A10, ARRB2, NAMPT, LGALS9,
PDGFA, NDRG4, TNFRSF11A, NGF, ADRB3, TIPE3, GPR183, FGF23, MIR27B, FGFR2, CRKL, PRKCZ, HMGB1, MIR519D, CARD9, NOX4, ACTA2, DRD2, TNFSF11, CHI3L1, FGF4, PLA2G2A, PTPN22, SRC, EPO,
AKAP12, ARRB1, HAND2, MIRLET7B, FPR2, FGA, NPY5R, DDR2, CIB1, CCR7, MAP2K1, NRG1, MAP3K12, CCL19, CHRNA7, MFHAS1, FGFR3, GPNMB, CD74, INHBA, TGFB1, NPY, NECAB2, GCNT2, CD36,
FGF19, NPSR1, VEGFB, TRPV4, FFAR4, NRP1, NOTCH2, S100A7, RAPGEF2, ANGPT1, CX3CL1, PHB1, MIR27A, IL13, OR2AT4, PLA2G5, ACKR3, HRAS, BRAF, GCG, FGF2, ALKAL1, EGFR, CSF1R, PHB2,
PDGFB, GPR55, ALOX15, IAPP, ITGB3, GAREM1, GLIPR2, PYCARD, TEK, NPS, ICAM1, APELA, NRXN1, ADORA2A, NOTCH1, GPBAR1, HTR2B, TIRAP, FSHR, VEGFA, MOS, PDGFRB, APP, ARHGAP8, DNAJC27,
PDE8B, TNF, SLAMF1, THPO, DDT, APOE, HTR2A, SCIMP, PRKD2, SERPINF2, PTPN11, CALCR, F2RL1, MC5R, MAPK3, PDGFRA, PRXL2C, TREM2, HAVCR2, PRKCA, MIR23A, CD44, P2RY6, FGF1, OPRM1,
CCR1, CCL21, CCL3, ALKAL2, SPRY2, IL26, P2RY1, FGG, SEMA7A, ADCYAP1, PTK2B, NODAL, DENND2B, MARCO
